Transcription factor: ZNF589 (zinc finger protein 589)
Species: Homo sapiens
Database: ChEA3 tissue library, ovary
Content: genes co-expressed with the factor in samples of this tissue

Co-expressed genes (300):
ATP7B, DCAF5, ANKRD19P, UGT2A1, GBP1P1, CSNK1E, IFT43, DASS-23B5.1, URAHP, COL5A3, MLLT3, PNMA3, RP11-588L15.1, PHF2, NSUN5P1, DLEU7, CLK2, KCTD7, POLR2A, IRF4, ADAMTS14, RP11-635N19.2, RP1-296G17.3, SLC71A3P, LTBP2,
PAQR7, GPANK1, TSPAN9, AL360294.1, PCDHGA8, PLD2, ATAT1, UGT8, NUTM2B, TRIM24, ZNF302, KCNJ3, FUZ, DIAPH2, TLK2, RP11-23E10.4, LPAR4, MTMR12, PDP2, PATZ1, USP21, STAG3L3, PRORY, CTD-2522E6.4, KRT8P39,
ATXN7L1, RP13-395E19.4, ZFP41, ADGRB1, STK11, SRMP2, WASH6P, EFHD2, GDPGP1, HEPACAM, FTO, MRPL28, GPM6A, ST8SIA5, ARHGEF19, RP11-216M21.1, SLC13A4, PRELID1, SFXN2, PROX2, NMRAL1, PCDH1, MECP2, ALS2CL, NOL4L,
CTC-479C5.12, AC006026.1, HNRNPA1P29, ARSF, SIRAL2, STOML1, STARD8, RP11-288H12.3, INO80C, CIRSR, SMARCB1, SLC25A48, AP006285.1, AP006285.2, ZBP1, ZNF750, PHACTR3, MARCHF2, RPSAP48, MYBPC2, OAZ1, XXBAC-B562F10.11, SDHAP1, COL16A1, BCL6,
KCNA6, KRT8P46, RBM5, RP11-810F22.1, TDRD12, IGFBP5, KRTAP9-6, TAS2R31, KCNJ2, CROCCP3, ENPP7P2, AC073610.5, TRIOBP, ZNF726, CDH5, RP5-890O15.3, CYP3A43, ARGFXP2, VDAC1P8, SLC39A6, SMARCC2, FAM91A3P, BCL2L14, KIN, REP15,
RP11-752P2.1, EIF3K, AC019109.1, RP11-354K4.1, MX2, CTC-559E9.6, TGFB3, NEUROD1, SPTB, NUTM2A, ZNF454, LRRTM4, RTEL1, ANKRD36P1, AL023875.1, CDC42BPG, RP11-260A9.1, DBF4B, RP11-322E11.1, RP11-12A20.6, CCR4, CDK10, CYP4F62P, POLR3D, H3P26,
LYPLA2P3, EI24, MARK3, HMGB3P9, DRC11, RP11-1H15.1, ATP5F1AP4, RP11-362F19.2, ADAM20P1, AC003002.4, TIMM29, EGFEM1P, SLC52A1, MTND3P12, SYMPK, PRSS27, RP11-108M12.2, KDM5D, SLC25A38, GEMIN6, RP11-109M19.4, RP11-1H8.4, RAC1P5, RP11-707O23.5, ZNF365,
AJ239321.3, HIGD1AP9, MTND6P32, TRO, FES, ZNF713, MTERF4, ALG1L12P, PRR27, RP11-72B4.2, SLC18A1, ENTREP2, RP11-543B16.2, RP11-4K3__A.3, RP11-478C6.2, MYO15B, RP11-10O17.1, ATAD3C, GRAMD4P3, TSC1, TSHZ3, RP11-525E9.1, AP000357.4, ARMH4, TRBV24-1,
TRAPPC9, ZC3H4, ANKRD16, PLAGL1, UBE2L2, UBE2V1P1, NPFFR1, ADAM33, EIF3EP2, APELA, METTL3, RHEBP1, AC133965.1, UBAP2L, ICAM2, KDM6B, MPPED2, PHLDB1, PDXDC2P, SULT1B1, NCALD, TBC1D25, NEURL4, MDM4, ACCS,
CELF5, ALKBH4, PTPN18, TGIF2-RAB5IF, RP11-39E3.5, AC093166.3, RP11-384K6.6, AC066615.1, FAHD2CP, SLITRK5, RP11-247I13.3, CTC-512J12.7, PNRC2P1, MLANA, IFFO1, YBX1P1, LRP4, RP11-712B9.6, TRAV24, KNOP1P2, RP11-514O12.4, OR7E13P, ARRDC5, TRBV16, KLHL33,
AC004158.1, CTD-2583A14.10, KRT8P50, CYP4F30P, AKR1E2, RP11-526A4.1, UBE2CP1, YPEL5P1, BCL7B, AP000889.1, PPP1R11P1, CHMP3, VAV1, CSPG4P13, ANGPTL2, STAG3L5P, SCD5, OR52E4, RP11-507M3.1, RP11-301M17.1, CYREN, ZRSR2, RP11-813B8.1, RP11-69H7.4, AP000347.2,
IGKV1OR9-2, PVRIG2P, KIF28P, TANGO2, RPL32P3, SALL4, RPP14, TTC21A, SYTL1, RPS6KL1, DYNC1I2P1, KNTC1, APOBEC3C, DND1, P4HA3, EIF4BP7, COL25A1, RP11-157K17.5, GABRA6, FFAR1, CKAP2L, RP11-1236K1.8, B4GALT7, HSFY2, KLHL32
